Gene list: RERF-LC-FM
Species: Homo sapiens
Database: Harmonizome dataset COSMIC Cell Line Gene CNV Profiles
Description: cell line derived from lung (Catalogue of Somatic Mutations In Cancer)
Set type: cell line
Association: gene-cell line associations by copy number variation of gene across cell lines
Measurement: copy number variation by microarray

Low copy number (5):
HLA-H, HLA-J, EEF1DP3, FFAR3, HCG4B
